microRNA set: MutLalpha complex binding (GO:0032405)
Species: Mus musculus
Database: miEAA, GO Annotations indirect mature

microRNAs (13):
mmu-miR-376a-3p, mmu-miR-452-3p, mmu-miR-466d-5p, mmu-miR-466h-5p, mmu-miR-466i-5p, mmu-miR-466j, mmu-miR-466k, mmu-miR-466l-5p, mmu-miR-466m-5p, mmu-miR-466n-5p, mmu-miR-5104, mmu-miR-669m-5p, mmu-miR-871-5p
